Relations of Homo sapiens EBP in MSigDB transcription factor motif sets, through Pathway Commons

EBP has its expression controlled by NRF1; PAX4; POU3F1; ZIC2.